# Neurenteric Cyst

Organism: Homo sapiens
Source: Harmonizome dataset DisGeNET Gene-Disease Associations
Set type: disease
Association: gene-disease associations curated from genetic association studies
Measurement: genetic association by data aggregation from genome-wide association and other genetic association studies

Genes (29):
BHMT, CCL2, CECR2, CSF2, CYP1A2, FOLR1, FOLR2, FUZ, GHRL, GLI3, GRHL3, IFNG, INS, KRAS, MTHFD1, MTHFR, NAT2, NPY1R, PAX3, PRSS8, PYY, RRM1, SKI, SPINT2, TBXT,
VANGL1, VANGL2, ZIC2, ZIC5

Link: https://www.disgenet.org/browser/0/1/0/C0027806
